# BCLAF1

Organism: Homo sapiens
Source: miEAA, miRTarBase mature

microRNAs (17):
- hsa-miR-142-3p
- hsa-miR-146a-5p
- hsa-miR-194-5p
- hsa-miR-22-5p
- hsa-miR-26b-5p
- hsa-miR-342-5p
- hsa-miR-34a-5p
- hsa-miR-423-5p
- hsa-miR-424-3p
- hsa-miR-520d-5p
- hsa-miR-524-5p
- hsa-miR-548az-5p
- hsa-miR-548n
- hsa-miR-548t-5p
- hsa-miR-561-3p
- hsa-miR-615-3p
- hsa-miR-877-3p
